dexamethasone
Homo sapiens, DSigDB

Evidence: approved drug, PubChem bioassay activity

Targets (12):
- AR (androgen receptor): Potency 0.0078 uM; Ki 1.41 uM; Ratio Potency (uM) 1.92854 uM
- CYP2D6 (cytochrome P450 family 2 subfamily D member 6 (gene/pseudogene))
- PGR (progesterone receptor): Ki 0.561 uM
- RELA (RELA proto-oncogene, NF-kB subunit)
- CFTR (CF transmembrane conductance regulator)
- CYP1A2 (cytochrome P450 family 1 subfamily A member 2)
- NR3C1 (nuclear receptor subfamily 3 group C member 1): ED50 0.0001 uM; EC50 0.0002 uM; IC50 0.0005 uM; IC50 0.000508 uM
- CYP2C19 (cytochrome P450 family 2 subfamily C member 19)
- CYP2C9 (cytochrome P450 family 2 subfamily C member 9)
- NFE2L2 (NFE2 like bZIP transcription factor 2): Potency 0.0046 uM; Potency 0.0052 uM; Potency 0.0065 uM; Potency 42.1632 uM
- CYP3A4 (cytochrome P450 family 3 subfamily A member 4)
- NR3C2 (nuclear receptor subfamily 3 group C member 2): Ki 0.00036 uM; IC50 0.033 uM
